cellular response to ATP (GO:0071318)
Mus musculus, miEAA, GO Annotations indirect mature

microRNAs (7):
mmu-miR-1264-3p, mmu-miR-190a-5p, mmu-let-7b-5p, mmu-miR-15a-5p, mmu-miR-9-5p, mmu-miR-181b-5p, mmu-miR-297a-5p
